Endocytosis
Mus musculus, miEAA, miRPathDB KEGG mature

microRNAs (28):
mmu-miR-3077-3p, mmu-miR-3471, mmu-miR-148a-3p, mmu-miR-5133, mmu-miR-122-5p, mmu-miR-302b-3p, mmu-miR-712-5p, mmu-miR-509-5p, mmu-miR-302a-3p, mmu-miR-152-3p, mmu-miR-3106-5p, mmu-miR-294-3p, mmu-miR-295-3p, mmu-miR-302d-3p, mmu-miR-378a-3p, mmu-miR-3058-5p, mmu-miR-148b-3p, mmu-miR-181b-5p, mmu-miR-126a-5p, mmu-miR-1194, mmu-miR-3475-3p, mmu-miR-5114, mmu-miR-1224-5p, mmu-miR-493-3p, mmu-miR-1960,
mmu-miR-291a-3p, mmu-miR-181c-5p, mmu-miR-181d-5p
